# cataract 48

Organism: Homo sapiens
Source: Rat Genome Database disease ontology annotations
Evidence codes: IAGP association of genotype and phenotype

A cataract that has material basis in homozygous mutation in the DNMBP gene on chromosome 10q24 and is characterized by infantile or early-childhood cataracts and visual impairment.

Genes annotated directly (1):
- DNMBP (dynamin binding protein): IAGP from ClinVar; IAGP from OMIM; IAGP from ClinVar PMID:25741868

Identifier: DOID:0070354
Synonyms: CTRCT48; DNMBP-RELATED CONDITION
Parent terms: is a autosomal recessive disease; is a cataract
